GO term: cochlear hair cell ribbon synapse
Species: Rattus norvegicus
Database: Gene Ontology annotations
Description: A ribbon synpase of an auditory hair cell of the cochlear. These ribbon synapses contain spherical synaptic ribbons and lack and arciform density.
Identifier: GO:0098683
Parent terms: is a ribbon synapse
Aspect: cellular component
Evidence codes: IDA direct assay; ISO sequence orthology

Genes annotated directly (1):
- Grik3 (glutamate ionotropic receptor kainate type subunit 3): is active in, IDA PMID:24858010

Genes annotated directly: is active in, ISO (6):
Bsn, Cacna1d, Camk2d, Cdh23, Myo6, Otof
